mandibulofacial dysostosis with alopecia
Mus musculus, Alliance of Genome Resources disease annotations

A syndrome characterized by malar and mandibular hypoplasia, typically associated with abnormalities of the ears and eyelids, and with alopecia.

Identifier: DOID:0060365
Synonyms: MFDA
Parent terms: is a syndrome; is a Mandibulofacial Dysostosis; is a alopecia
Evidence codes: IEA electronic annotation; TAS traceable author statement

Associated genes (1):
- Ednra (endothelin receptor type A): implicated via orthology, IEA based on EDNRA (Hsa) | implicated, TAS (Ednra<m1Mhda>) PMID:27671791
